# Coffin-Siris syndrome 5

Organism: Homo sapiens
Source: Alliance of Genome Resources disease annotations
Evidence codes: IAGP association of genotype and phenotype

A Coffin-Siris syndrome characterized by delayed psychomotor development, intellectual disability, coarse facial features, and hypoplasia of the distal phalanges, particularly the fifth digit that has material basis in heterozygous mutation in the SMARCE1 gene on chromosome 17q21.2.

Associated genes (1):
- SMARCE1 (SWI/SNF related BAF chromatin remodeling complex subunit E1): implicated, IAGP

Identifier: DOID:0112368
Synonyms: CSS5
Parent terms: is a Coffin-Siris syndrome
